Organism: Mus musculus
Source: miEAA, miRWalk GO mature

microRNAs (16):
- mmu-miR-324-3p
- mmu-let-7b-5p
- mmu-miR-34b-5p
- mmu-miR-15a-5p
- mmu-miR-17-5p
- mmu-miR-30e-5p
- mmu-miR-26a-5p
- mmu-miR-340-5p
- mmu-miR-7b-5p
- mmu-miR-297a-5p
- mmu-miR-181a-5p
- mmu-miR-190a-5p
- mmu-miR-301b-3p
- mmu-miR-136-5p
- mmu-miR-9-5p
- mmu-miR-223-3p

microRNA set: GO0044428 nuclear part
